Gene list: TG(20:1(11Z)/22:6(4Z,7Z,10Z,13Z,16Z,19Z)/18:2(9Z,12Z))
Species: Homo sapiens
Database: Harmonizome dataset HMDB Metabolites of Enzymes
Link: http://www.hmdb.ca/metabolites/HMDB50836
Set type: metabolite
Association: protein-metabolite associations by manual literature curation
Measurement: association by literature curation

Genes (34):
- APOA1 (apolipoprotein A1)
- APOA4 (apolipoprotein A4)
- APOA5 (apolipoprotein A5)
- APOB (apolipoprotein B)
- APOC3 (apolipoprotein C3)
- APOE (apolipoprotein E)
- CD36 (CD36 molecule (CD36 blood group))
- CEL (carboxyl ester lipase)
- CES1 (carboxylesterase 1)
- CETP (cholesteryl ester transfer protein)
- CPT1A (carnitine palmitoyltransferase 1A)
- CPT1B (carnitine palmitoyltransferase 1B)
- CPT2 (carnitine palmitoyltransferase 2)
- DGAT1 (diacylglycerol O-acyltransferase 1)
- DGAT2 (diacylglycerol O-acyltransferase 2)
- LIPA (lipase A, lysosomal acid type)
- LIPC (lipase C, hepatic type)
- LIPE (lipase E, hormone sensitive type)
- LIPF (lipase F, gastric type)
- LIPG (lipase G, endothelial type)
- LPL (lipoprotein lipase)
- MGLL (monoglyceride lipase)
- MOGAT1 (monoacylglycerol O-acyltransferase 1)
- MOGAT2 (monoacylglycerol O-acyltransferase 2)
- MOGAT3 (monoacylglycerol O-acyltransferase 3)
- MTTP (microsomal triglyceride transfer protein)
- P4HB (prolyl 4-hydroxylase subunit beta)
- PLB1 (phospholipase B1)
- PNLIP (pancreatic lipase)
- PNLIPRP1 (pancreatic lipase related protein 1)
- PNLIPRP2 (pancreatic lipase related protein 2 (gene/pseudogene))
- PNPLA3 (patatin like domain 3, 1-acylglycerol-3-phosphate O-acyltransferase)
- PNPLA4 (patatin like domain 4, phospholipase and triacylglycerol lipase)
- SLC27A1 (solute carrier family 27 member 1)
